microRNA set: ciliary neurotrophic factor receptor binding (GO:0005127)
Species: Mus musculus
Database: miEAA, GO Annotations indirect mature

microRNAs (33):
- mmu-miR-673-5p
- mmu-miR-30e-5p
- mmu-miR-466e-5p
- mmu-miR-425-5p
- mmu-miR-431-5p
- mmu-miR-149-5p
- mmu-miR-27b-3p
- mmu-miR-466p-5p
- mmu-miR-669e-5p
- mmu-miR-511-3p
- mmu-miR-466a-5p
- mmu-miR-1934-5p
- mmu-miR-1198-5p
- mmu-miR-466l-5p
- mmu-miR-301b-3p
- mmu-miR-27a-3p
- mmu-miR-24-3p
- mmu-miR-5099
- mmu-miR-144-3p
- mmu-miR-1187
- mmu-miR-717
- mmu-miR-1896
- mmu-miR-3097-3p
- mmu-miR-713
- mmu-miR-466d-5p
- mmu-miR-329-3p
- mmu-miR-362-3p
- mmu-miR-466i-5p
- mmu-miR-128-3p
- mmu-miR-130a-3p
- mmu-miR-142a-3p
- mmu-miR-466k
- mmu-miR-1199-5p
